Disease: Hermansky-Pudlak syndrome
Species: Xenopus laevis
Database: Alliance of Genome Resources disease annotations
Description: A syndrome characterized by oculocutaneous albinism, bleeding problems due to platelet storage pool defect, visual impairment and lysosomal accumulation of ceroid lipofuscin.
Identifier: DOID:3753
Synonyms: Hermanski-Pudlak syndrome; HPS
Parent terms: is a platelet storage pool deficiency; is a Inherited Blood Coagulation Disease; is a Syndromic Oculocutaneous Albinism
Child terms with annotated genes: Hermansky-Pudlak syndrome 1 (1); Hermansky-Pudlak syndrome 2 (1); Hermansky-Pudlak syndrome 3 (1); Hermansky-Pudlak syndrome 4 (1); Hermansky-Pudlak syndrome 5 (1); Hermansky-Pudlak syndrome 6 (1); Hermansky-Pudlak syndrome 7 (2); Hermansky-Pudlak syndrome 8 (1); Hermansky-Pudlak syndrome 9 (2); Hermansky-Pudlak syndrome 10 (2); Hermansky-Pudlak syndrome 11 (1)
Evidence codes: IEA electronic annotation

Associated genes (9):
- ap3b1.L (adaptor related protein complex 3 subunit beta 1 L homeolog): implicated via orthology, IEA based on AP3B1 (Hsa)
- ccl5.L (chemokine (C-C motif) ligand 5 L homeolog): marker via orthology, IEA based on CCL5 (Hsa)
- ccl5.S (chemokine (C-C motif) ligand 5 S homeolog): marker via orthology, IEA based on CCL5 (Hsa)
- cxcr4.L (C-X-C motif chemokine receptor 4 L homeolog): marker via orthology, IEA based on CXCR4 (Hsa)
- cxcr4.S (C-X-C motif chemokine receptor 4 S homeolog): marker via orthology, IEA based on CXCR4 (Hsa)
- hps3.L (HPS3, biogenesis of lysosomal organelles complex 2 subunit 1 L homeolog): implicated via orthology, IEA based on HPS3 (Hsa)
- hps4.L (HPS4, biogenesis of lysosomal organelles complex 3 subunit 2 L homeolog): implicated via orthology, IEA based on HPS4 (Hsa)
- hps5.L (Hermansky-Pudlak syndrome 5 L homeolog): implicated via orthology, IEA based on HPS5 (Hsa)
- hps6.L (HPS6, biogenesis of lysosomal organelles complex 2 subunit 3 L homeolog): implicated via orthology, IEA based on HPS6 (Hsa)

Further genes annotated to more specific terms (9):
ap3d1.L, ap3d1.S, bloc1s3.L, bloc1s5.L, bloc1s6.L, bloc1s6.S, dtnbp1.L, dtnbp1.S, hps1.S
